meniscus
Homo sapiens, Harmonizome dataset GeneRIF Biological Term Annotations

A fibrous cartilage within a joint especially of the knee. (BRENDA Tissue and Enzyme Source Ontology, BTO_0001592)

Set type: biological term
Association: gene-biological term associations from literature-supported statements describing functions of genes
Measurement: association by literature curation

Genes (13):
COL1A1, CCN2, SMAD3, SOX9, RAC1, DEFB104B, FMOD, IL1B, COL2A1, GDF5, DEFB104A, CNMD, TNF
